Set: Anton's syndrome
Species: Homo sapiens
Database: Enrichr library Rare Diseases AutoRIF Gene Lists
Set type: genes associated with a disease
Resource: https://amp.pharm.mssm.edu/geneshot/

Genes (194):
ABO, ACP6, ADAR, AFF1, AHDC1, AIP, ALDH7A1, AMOT, APC, APOB, APOE, APP, ARC, ARHGEF10L, ARNT2, ASL, ASNS, ASPA, ATM, ATP6V1A, ATR, ATXN3, ATXN7, AVP, BAD,
BCR, BID, BMI1, BTG2, C2, C3, C5, C6, CA11, CA2, CA3, CACNA1C, CALB1, CAP1, CARS1, CASP3, CAST, CBS, CCN1, CD1B, CD79A, CDH23, CDKL5, CEACAM5, CHAT,
CHIA, CIC, CLN3, CLN5, CLN6, CLN8, CNGB3, CNTF, COIL, CRX, CSTB, CTBS, CYP1B1, DAP, DCAF6, DCN, DDC, DERA, DLG4, DMD, DOCK7, DPYD, DTL, EDA, EGR1,
EPHA2, EPM2A, ERCC2, ERG, FOS, FOXG1, FRY, GABRB2, GABRB3, GAL, GALE, GAN, GCA, GDNF, GNAT1, GPI, GRIN1, GRIN2B, GRM6, GSS, HBD, HES5, HP, IER3IP1, IFIH1,
IL2, INHA, KCNQ3, KCTD19, KY, LMLN, LMOD1, LPO, LRP5, LYNX1, MAK, MAL, MALL, MARCO, MECP2, MIP, MKI67, MMD, MPG, MPO, MT-ND3, MYC, NEUROD1, NGLY1, NIN,
NMI, NMS, NR2E1, NR2F1, NR4A1, NRIP1, NSF, NUCLEOLIN, NUDT9, OLAH, PALM, PAX2, PCDH15, PDE6B, PDE6C, PGAP1, PGC, PIP, PKD2, PLAT, PML, POLE, POLG, PPARGC1A, PPT1,
PRC1, PRKCG, PRKN, PRNP, PTER, PTF1A, PTP4A2, PTPN23, PTPRF, PYCR2, REN, RERE, RIDA, RPE, RPE65, RTN4, SALL1, SCD, SCN8A, SCT, SELL, SKI, SLC1A1, SLC25A16, SLC35A2,
SMS, SOX5, SRI, STAR, THY1, TIMM8A, TRO, TTPA, UBC, UFSP2, UHMK1, USH1C, USH1G, VCP, VHL, VPS11, VPS18, XRCC1, ZFP30
